Organism: Mus musculus
Source: Gene Ontology annotations
Aspect: biological process
Evidence codes: IEA electronic annotation

Genes annotated directly (2):
- Cyp27b1 (cytochrome P450, family 27, subfamily b, polypeptide 1): involved in, IEA
- Cyp2r1 (cytochrome P450, family 2, subfamily r, polypeptide 1): involved in, IEA

Further genes annotated to more specific terms (3):
Cyp24a1, Cyp27a1, Cyp3a13

GO term: vitamin D biosynthetic process
The chemical reactions and pathways resulting in the formation of vitamin D, any of a group of related, fat-soluble compounds that are derived from delta-5,7 steroids and play a central role in calcium metabolism. Specific forms of vitamin D include calciferol (ergocalciferol; vitamin D2) and cholecalciferol (calciol; vitamin D3).
Identifier: GO:0042368
Synonyms: vitamin D anabolism; vitamin D biosynthesis; vitamin D formation; vitamin D synthesis
Parent terms: is a steroid biosynthetic process; is a vitamin D metabolic process; is a fat-soluble vitamin biosynthetic process
Child terms with annotated genes: vitamin D3 biosynthetic process (5)
